Organism: Mus musculus
Source: Gene Ontology annotations
Aspect: molecular function
Evidence codes: ISO sequence orthology

Genes annotated directly (1):
- C5ar1: enables, ISO

GO term: complement component C5a binding
Binding to a C5a product of the complement cascade.
Identifier: GO:0001856
Parent terms: is a complement binding
